# regulation of sphingolipid mediated signaling pathway

Organism: Mus musculus
Source: miEAA, miRPathDB GO Biological process mature

microRNAs (1):
mmu-miR-186-5p
